# Axonemal outer arm dynein heavy chains (DYN-OAD)

Organism: Drosophila melanogaster
Source: FlyBase gene groups

Members (5):
- Dhc93AB (Dynein heavy chain at 93AB)
- kl-3 (male fertility factor kl3)
- CG3339 (uncharacterized protein)
- kl-5 (male fertility factor kl5)
- Dhc1 (Dynein heavy chain 1)

Identifier: FBgg0000380
Parent terms: subgroup of Axonemal dynein heavy chains (DYNA)
